GO term: all-trans-retinyl-palmitate hydrolase, all-trans-retinol forming activity
Species: Mus musculus
Database: Gene Ontology annotations
Description: Catalysis of the reaction: all-trans-retinyl palmitate + H2O = all-trans-retinol + H+ + palmitate.
Identifier: GO:0047376
Parent terms: is a retinyl-palmitate esterase activity
Aspect: molecular function
Evidence codes: EXP inferred from experiment; IEA electronic annotation; ISO sequence orthology; ISS sequence or structural similarity

Genes annotated directly (5):
- Ces1h (carboxylesterase 1H): enables, ISO
- Ces1g (carboxylesterase 1G): enables, ISO
- Pnlip (pancreatic lipase): enables, ISS; IEA; ISO
- Lipe (lipase E, hormone sensitive type): enables, EXP PMID:15550674; ISO; IEA
- Ces2c (carboxylesterase 2C): enables, ISS; IEA

Genes annotated directly: enables, ISS; ISO; IEA (5):
- Ces1d (carboxylesterase 1D)
- Ces1e (carboxylesterase 1E)
- Ces1f (carboxylesterase 1F)
- Ces2a (carboxylesterase 2A)
- Ces2e (carboxylesterase 2E)
